GO term: response to linoleic acid
Species: Macaca mulatta
Database: Gene Ontology annotations
Description: Any process that results in a change in state or activity of a cell or an organism (in terms of movement, secretion, enzyme production, gene expression, etc.) as a result of a linoleic acid stimulus.
Identifier: GO:0070543
Synonyms: response to linoleate
Parent terms: is a response to fatty acid
Aspect: biological process
Evidence codes: IEA electronic annotation

Genes annotated directly (1):
- CD36 (CD36 molecule): involved in, IEA
